# Acidoses

Organism: Rattus norvegicus
Source: Rat Genome Database disease ontology annotations
Evidence codes: IDA direct assay; IEP expression pattern; ISO sequence orthology

A pathologic condition of acid accumulation or depletion of base in the body. The two main types are RESPIRATORY ACIDOSIS and metabolic acidosis, due to metabolic acid build up.

Genes annotated directly (17):
- Slc9a4 (solute carrier family 9 member A4): ISO from CTD PMID:20484819
- Agxt (alanine--glyoxylate aminotransferase): ISO from ClinVar PMID:25741868
- Adm (adrenomedullin): IDA PMID:17255858
- Slc4a1 (solute carrier family 4 member 1 (Diego blood group)): ISO from ClinVar PMID:25741868
- Otc (ornithine transcarbamylase): IEP PMID:9472964
- Cldn14 (claudin 14): IEP PMID:17383680
- Nfe2l2 (NFE2 like bZIP transcription factor 2): ISO from CTD PMID:29618784
- Gys2 (glycogen synthase 2): ISO from ClinVar PMID:16199547
- Cps1 (carbamoyl-phosphate synthase 1): IEP PMID:9472964
- Slc6a14 (solute carrier family 6 member 14): IEP PMID:15300171
- Hesx1 (HESX homeobox 1): ISO from ClinVar PMID:19093031
- Cyp27b1 (cytochrome P450, family 27, subfamily b, polypeptide 1): IDA PMID:6282936
- Slc34a1 (solute carrier family 34 member 1): IEP PMID:19439519; ISO PMID:18535837
- Amt (aminomethyltransferase): IDA PMID:3877504
- Galt (galactose-1-phosphate uridylyltransferase): ISO from ClinVar PMID:10070616
- Egfr (epidermal growth factor receptor): ISO from ClinVar PMID:25741868
- Slc26a4 (solute carrier family 26 member 4): IEP PMID:12388388

Further genes annotated to more specific terms (142):
Kcnh5, Ndufb3, Ctns, Oxct1, Iscu, Magel2, Ca2, Pdha1, Slc4a4, Pts, Pygl, Suclg1, Pnpt1, Creld1, Dnmt3a, Atp1a3, Wdr72, Suclg2, Cyp11b3, Arid1b, Tmem70, Echs1, Fars2, Arx, Lias,
Cdkl5, Cc2d2a, Tsfm, Dnm1l, Ca5a, Trmu, Ca1, Slc25a19, Atp6v1b1, Chchd4, Mrps23, Rhcg, Scn4a, Atp5po, Agk, Palb2, Slc38a3, Fbn1, Slc26a3, Dlat, Pdp1, Pus7, Slc44a4, Rmnd1, Pex6,
Tars2, Mpc1, Pc, Slc4a2, Pdhb, Cep290, Hsd17b10, Slc7a7, Lonp1, Atp6v1c2, Umod, Oplah, Gnb1, Rtn4ip1, Mrps16, Ppp1r12b, Dab2, Surf1, Kcnj10, Gata6, Pnpla8, Insr, Fbp1, Opa1, Fbxl4,
Ins1, Sbds, Tufm, Foxred1, Vars2, Ivd, Tango2, Dld, Pah, Hadhb, Myh9, Mmut, Asl, Polg, Las1l, Hmgcs2, Cyp11b2, Hmbs, Letm1, Huwe1, Rrm2b, Trrap, Ctsb, Wnt7a, Acad9,
Bcs1l, Kcnj16<em1Mcwi>, Arid2, Mtor, Edn1, Son, Atp6v0a4, Tra2b, Serpina7, Aqp2, Plat, Gatm, Trmt10c, Ins2, mt-Nd6, Kcnj16, Mybpc3, Pax4, Slc25a42, Ptpn11, Ndufv1, Cplane1, Slc1a4, Tafazzin, Foxg1,
Lars2, Foxi1, Slc16a1, Dguok, Ren, Mefv, Hnf4a, Pdx1, Ngly1, Cacna1a, Kcnj11, Pdhx, Clcn5, Acat1, Apoo, Ocrl, Runx2

Identifier: DOID:9002802
Synonyms: acidosis
Parent terms: is a Acid-Base Imbalance
Child terms with annotated genes: metabolic acidosis (115); nuclear type mitochondrial complex I deficiency 20 (6); renal tubular acidosis (19); Succinyl-CoA:3-oxoacid CoA transferase deficiency (1); Respiratory Acidosis (1); Ketosis (20)
